microRNA set: SH3/SH2 adaptor activity
Species: Homo sapiens
Database: miEAA, miRPathDB GO Molecular function mature

microRNAs (3):
hsa-miR-126-3p, hsa-miR-211-5p, hsa-miR-34a-5p
